Set: K029AX
Species: Homo sapiens
Database: Harmonizome dataset CCLE Cell Line Gene CNV Profiles
Description: cell line derived from skin (Cancer Cell Line Encyclopedia)
Set type: cell line
Association: gene-cell line associations by copy number variation of gene across cell lines
Measurement: copy number variation by microarray

High copy number (19):
- DDX11L10 (DEAD/H-box helicase 11 like 10 (pseudogene))
- MIR3654 (microRNA 3654)
- PAGE2 (PAGE family member 2)
- GPC6 (glypican 6)
- GTF2H2 (general transcription factor IIH subunit 2)
- LOC647859
- CKMT1B (creatine kinase, mitochondrial 1B)
- NAIP (NLR family apoptosis inhibitory protein)
- STRC (stereocilin)
- GUSBP9 (GUSB pseudogene 9)
- FAM74A1 (family with sequence similarity 74 member A1)
- SPATA31A1 (SPATA31 subfamily A member 1)
- CATSPER2 (cation channel sperm associated 2)
- CLEC3A (C-type lectin domain family 3 member A)
- VAT1L (vesicle amine transport 1 like)
- CKMT1A (creatine kinase, mitochondrial 1A)
- FAM66A (family with sequence similarity 66 member A)
- TSHB (thyroid stimulating hormone subunit beta)
- TSPAN2 (tetraspanin 2)

Low copy number (1776):
PCDH15, PRKG1-AS1, SIK3, SIK2, ISM2, PTPRU, MIR4458HG, RSU1, ARHGAP24, ZFP37, SPACA4, SACK1E, PAFAH1B2, DAW1, RCC2, DNAH7, HPS5, GLIPR2, FAM228B, SULT2B1, ARHGAP10, DGKH, VPS13D, ARHGEF28, PHF8,
C1orf94, DISP1, LRR1, RPS29, RPL36AL, MGAT2, DNAAF2, LINC01599, VCPKMT, NEMF, ARF6, KLHDC2, POLE2, KLHDC1, ACOT6, PNMA1, ZNF410, ENTPD5, PTGR2, DNAL1, ACOT4, RIN3, FCF1, PROX2, AREL1,
RPS6KL1, YLPM1, DLST, MIR4709, NPC2, ISCA2, FOS, PGF, LINC01220, NEK9, TMED10, JDP2, ZC2HC1C, EIF2B2, MLH3, ACYP1, BBOF1, ALDH6A1, UGT2B11, LINC01588, ACOT2, GPATCH2L, MIR4505, TMX1, L2HGDH,
LINC00640, FERMT2, VRTN, SYNDIG1L, UGT2A3, ABCD4, VSX2, SOS2, IRF2BPL, CIPC, TGFB3, COQ6, FAM161B, DMAC2L, CDKL1, ABHD12B, PTGDR, PTGER2, GNPNAT1, TXNDC16, FRMD6-AS1, ERG28, FLVCR2, PDE4D, IFT43,
BMP4, MIR5580, NOXRED1, MIR1260A, NGB, SOX5, LOC642846, LRRC74A, VASH1, MAP4K5, RTRAF, PYGL, TRIM9, NID2, ERO1A, UGT2B7, ZDHHC22, KIAA0586, DACT1, TIMM9, TOMM20L, PSMA3, L3HYPDH, GPR135, DHRS7,
CNIH1, CGRRF1, GMFB, CDKN3, GSTZ1, MIR548Y, VIPAS39, POMT2, TMED8, SAMD15, AHSA1, ESRRB, ANGEL1, ATL1, RPL10L, GNG2, DCUN1D4, SPATA18, SGCB, LRRC66, OCIAD2, PTK2, DDHD1, SIX1, ARID4A,
ACTR10, SIX6, C14orf39, CCDC175, JKAMP, LINC00520, TBPL2, WDHD1, SOCS4, MAPK1IP1L, DLGAP5, FBXO34, LGALS3, BATF, FLJ31662, CNN3, ABCD3, TRMT61A, CKB, BAG5, SAV1, SLC35A3, COA8, MIR137, MIR2682,
EIF5, SNORA28, CCDC198, NAA30, AP5M1, MIR5698, ZFYVE21, RD3L, C1orf146, BTBD8, PSMC6, STYX, XRCC3, KLC1, EPHX4, PCNX4, SRD5A3-AS1, SRD5A3, GNRHR, UBA6-DT, UBA6, ANKRD9, MIR4309, ATP5MJ, C14orf180,
TMEM179, ARHGAP29, TMPRSS11A, SLC10A4, SIX4, TRMT5, VCAM1, PSMA3-AS1, LINC00605, CDC50B, TNFAIP2, KTN1, KTN1-AS1, RPL13AP3, MIR4308, MIR760, GCLM, DPYD-AS1, NUMB, ZNHIT6, RWDD3, ODF2L, CLCA1, F3, PPM1A,
TLCD4, LOC729970, PLPPR4, MIR4423, LTBP2, PSEN1, GC, YTHDC1, SLC71A1, ADAM20, USP46, MIR137HG, LNX1-AS1, NIN, RIOX1, LOC100129046, EXOC5, TMEM260, PPP1R13B-DT, GSTM5, GSTM3, EPS8L3, HSP90B3P, GFI1, CDC7,
DNTTIP2, TDRD9, PPP1R13B, RNPC3, OSTC, GAR1, LINC01364, LMO4, LINC01140, TMEM165, AMBN, UBL4B, ALX3, MOK, GPR137C, ZNF839, CINP, PDCL2, EPHA5-AS1, RASL11B, ACTG1P4, AMY2B, STAP1, OTX2, PPP2R5C,
UGT2B4, MIR4710, VESTAR, INF2, ADSS1, ZBTB42, AKT1, SIVA1, ZNF326, GEMIN8P4, NMU, LINC01216, MIR553, LRRC39, GPR88, LINC01349, GOLGA5, LRRC8C-DT, SH3GLB1, LRRC8B, LRRC8C, FDCSP, ODAM, RRH, FRMD6-AS2,
TMPRSS11GP, MARK3, FTLP10, TMPRSS11B, TMPRSS11BNL, ADAM20P1, SMARCA5, GUSBP5, SLC38A6, EXOC3L4, EXTL2, NPNT, LINC00239, ATG14, SAMD4A, GCH1, MUC7, PTBP2, CCN1, EAPP, NKX6-1, AIMP1, RPAP2, CLCA3P, LOC646626,
BCL10, C1orf52, DCAF4, PPP3CA-DT, TRMT13, KIF26A, ASPG, MIR203A, MIR203B, MED6, PITX2, LOC145474, GBP1P1, ENPEP, WDFY3-AS2, DPH5, LOC729987, FNBP1L, RPL21P44, PLPPR5, ETNPPL, DCK, CXCL1, LOC728040, ALB,
PF4, CXCL5, CXCL6, PPBP, CXCL8, AFP, MIR1247, DIO3, DIO3OS, CFI, ARMH4, DNAJB14, H2AZ1, LOC256880, DAPP1, DDIT4L, LAMTOR3, CXCL3, PPBPP2, CISD2, CFL2, RPL34, SLC6A17, RBM15, COX8C,
CLOCK, LYSET, MOAP1, GON7, UTP3, JCHAIN, ENAM, UBR7, CHGA, CSF1, ITPK1-AS1, ADH7, MTTP, SGPP1, STRIP1, WDR89, RTCA, DBT, AHCYL1, MAP3K9, TRMT10A, C4orf17, TMEM121, WDR20, LOC441025,
HSP90AA1, ERVMER34-1, MIR4449, SNORA26, DANCR, LINC01618, RNU6-35P, TECPR2, CRIP1, CRIP2, TEDC1, RBM25, GBP7, CEP170B, PLD4, AHNAK2, MTA1, SULT1B1, TEX22, SGMS2, CYP2U1, GPR132, CDCA4, CABS1, TMPRSS11D,
CSN2, CSN1S1, SLAIN2, HTN1, HTN3, CSN1S2BP, PRR27, STATH, GTF2B, NOAZFP, IL15, ERH, LRIT3, SLC39A9, TECRL, OCIAD1, MMAA, C4orf51, PLEKHD1, EXD2, MNAT1, LEF1-AS1, FRRS1, SUSD6, LOC100289511,
SRSF5, SLC10A1, ADAM21, CCDC177, LINC03033, SLC30A7, GYPA, NAA11, GK2, CWH43, OPRPN, CLCA2, GLMN, LINC00648, GIMD1, CDS1, HHIP, HHIP-AS1, SYDE2, SPTSSA, SLC39A8, ZFYVE1, CEP135, VTI1B, ARG2,
RDH11, PIGH, IGBP1P1, BTBD6, PACS2, SEC24B-AS1, SNORD56B, LNX1-AS2, S1PR1, FIP1L1, CHIC2, EPGN, PALMD, IFI27L2, GRSF1, PF4V1, COX18, PCDH18, DR1, BDH2, HSD17B11, CXCL2, SNX7, SELENOF, DNAJA1P5,
KCNA2, KCNA3, PROK1, CYMP, LAMTOR5, CRACD, BTBD7, AREG, MIR3684, EIF4E, METAP1, BARHL2, NUDT4B, LOC100131564, RCOR1, CTTNBP2NL, USP38, LINC01061, CENPC, CENPE, SULT1E1, LGMN, GBP2, GBP1, GBP5,
NUDT14, SLC44A3, PPP4R4, SERPINA10, CLBA1, JAG2, HADH, AMN, ZNF644, EIF2S1, PLEK2, CDC14A, MBIP, HENMT1, SNORD113-1, MEG8, SNORD113-2, GSKIP, SNORD114-1, SNORD114-6, SNORD114-5, SNORD114-4, MIR337, MIR136, MIR665,
MIR493, MIR2392, MIR433, MIR432, MIR431, SNORD113-9, SNORD113-4, SNORD113-5, SNORD113-6, SNORD113-7, RTL1, MIR127, SNORD114-3, SNORD114-2, DLK1, CSN1S2AP, ATG2B, PELI2, RBMXL1, ELMOD2, UCP1, PKN2, CLGN, HFM1, TMEM26,
PTCSC3, PPP2R3C, SOWAHB, SLC25A47, FAM241A, TIFA, AP1AR, EML1, KCNA10, ADAM21P1, COX16, SYNJ2BP, INTS12, PSMA6, BRDT, IFI27, IFI27L1, UCHL1, MIR1243, MIR1973, PDGFRA, RTKN2, EGR2, ADO, MIR4451,
INSM2, SNORD21, RPL5, SNORA66, NSUN7, UGT8, MIR577, TAFA3, RHOC, MOV10, PPM1J, CAPZA1, AKR7A2P1, SLC16A1, PAQR3, BMP2K, EEIG2, PTPRT, LOC643441, ARSJ, SLC4A4, SLC25A29, SNX6, CIMAP3, MIR345,
GPSM2, DCAF4L1, DLG5-AS1, SLC30A9, ABCE1, TTC9, FAM181A, FAM181A-AS1, TMEM63C, GNAT2, MIR197, SNHG8, NDST3, SNORA24, CDKL2, CXCL9, CXCL10, BRF1, PPEF2, GBP6, GYPE, SDAD1, ADH1B, NAAA, CXCL11,
PCNX1, CCDC197, TMED5, GSX2, CCDC18, TEX21P, CEPT1, DRAM2, LRIF1, CD53, PLA2G12A, CASP6, PDS5A, LOC401127, COMTD1, VDAC2, SAMD8, AFM, SHISA3, PHOX2B, LINC01095, PAPOLA, AK7, LIAS, UGDH,
SERPINA4, SERPINA5, SERPINA13P, SERPINA12, LSM6, KLHL8, HSD17B13, SERPINA9, SERPINA11, TCL6, TCL1B, TCL1A, TRAM1L1, HHIPL1, SYNE3, SLC9B2, NFKBIA, SLC9B1, ADH1A, RPS24, POLR3A, PCNAP1, ADH5, ADH4, HS2ST1,
GLRX5, SCARNA13, SNHG10, LOC440600, PPAT, SLC16A4, PAICS, AASDH, ARL9, HERC4, SIRT1, BTC, DNAJC12, EREG, PPP2R5E, SMIM43, ANXA5, PP12613, NOA1, POLR2B, SPINK2, PBLD, HNRNPH3, ATOH7, SUPV3L1,
SRGN, VPS26A, ODAPH, RCHY1, THAP6, A1CF, ART3, SEC23A, GEMIN2, CHRNA9, CELSR2, PSRC1, SARS1, MYBPHL, GBP4, GPR61, SYPL2, CYB561D1, ATXN7L2, GNAI3, PAPSS1, BEGAIN, PSMA5, STBD1, NUP54,
SCARB2, ATP6V1D, PRPF38B, MIR4802, NKX2-8, NKX2-1, DDX24, OTUB2, NFXL1, SFTA3, MIR379, SNORD114-31, SNORD114-30, MIR411, MIR380, SNORD114-27, SNORD114-28, SNORD114-29, MIR299, KYAT3, SCARNA2, TMEM167B, NIPAL1, ASAH2B, SERPINA1,
SNORD114-14, SNORD114-8, SNORD114-9, SNORD114-7, SNORD114-19, SNORD114-18, SNORD114-13, SNORD114-12, SNORD114-11, SNORD114-10, SNORD114-17, SNORD114-16, SNORD114-15, NEUROG2, TAF13, MIR770, MEG3, SCOC-AS1, SCOC, TBC1D9, BRMS1L, FRYL, CHI3L2, PAPLN, WARS1,
EVL, DEGS2, HIF1A-AS2, ZAR1, CCNG2, CXXC4, DICER1, MIR3173, MRPL1, PARGP1, TACR3, SYNJ2BP-COX16, AMPD2, PNN, MIR302D, MIR302A, MIR302B, MIR302C, MIR367, SPATA42, LARP7, HERC5, HERC6, PYURF, PIGY,
SPP1, WDFY3, NRBF2, POU4F2, MIR4256, PRDM8, ANXA2P3, BCL2L15, PTPN22, AP4B1-AS1, GYPB, ANXA3, PHTF1, EXOC1, MANBA, YY1, CABCOCO1, RDH12, NAP1L5, FAM13A-AS1, NCOA4, SASS6, TMEM33, SEC24B, DIPK1A,
CHURC1, GPX2, RAB15, MIR4706, FNTB, LOC100506321, CHURC1-FNTB, AKAP5, ZBTB25, LINC00616, SLC7A11-AS1, ZBTB1, HSPA2, USO1, PPP1R36, MYOZ1, MRPS16, DNAJC9, PLA2G12B, OIT3, DENND2D, MTF2, DUSP13B, NEUROG3, FAM241B,
TACR2, RASSF6, MTHFD1, OTUD4, BEND4, WDR19, MIR5705, METTL14, SERPINA3, P4HA1, RPL9, ECD, NUDT13, CEP170P1, FAM149B1, SNORD98, CCAR1, RFC1, SERTAD4BP, LINC00856, LOC645513, SERPINA6, COMMD8, ADH6, KCNC4,
EVI5, PARM1, DDX21, MIR1185-2, MIR376A2, MIR376A1, MIR1193, MIR376C, MIR376B, MIR494, MIR889, MIR539, MIR495, MIR300, MIR381, MIR654, MIR543, MIR1185-1, MIR487B, MIR1197, MIR323A, MIR758, MIR329-2, MIR329-1, KIFBP,
REST, CCNA2, EXOSC9, DNA2, KDR, ARLN, SLC25A16, FABP2, MYOZ2, C4orf33, RHOJ, HSPA4L, PLK4, SLC25A31, INTU, RNU6-34P, RNU6-33P, SEL1L, FAM177A1, ANKRD50, MOB1B, CDK1, TRAPPC6B, ARHGAP5-AS1, FRMD6,
HK1, LOC344967, LRRC8D, RTN1, SORT1, AMIGO1, LINC00523, MIR4450, FNDC7, NOCT, SNORD114-20, SNORD114-22, SNORD114-23, SNORD114-21, SNORD114-26, SNORD114-24, SNORD114-25, CNGA1, PAX9, FAT4, DNAI3, MIR2054, CFAP276, MIR4676, ELAPOR1,
MAX, CDC42BPB, ZFP36L1, MRLN, SYT14P1, DCAF5, ENOPH1, HNRNPDL, TMEM150C, COQ2, HPSE, DDAH1, LINC00575, CCNI, SEPTIN11, VAV3-AS1, BMP3, JADE1, MIA2, PRORP, CNOT6L, FREM3, RASGEF1B, GSTCD, PKD2,
GUF1, ZGRF1, AMTN, YIPF7, MSMB, AGAP7P, LOC100288846, SLC25A21-AS1, RALGAPA1, CSN3, SLIRP, SLIRP-OT1, LINC00989, ALKBH1, SPTLC2, SNW1, PRMT6, DKK2, PCAT4, WNT2B, HSP90AB3P, ST7L, FGF5, DCLRE1B, AP4B1,
RSBN1, WDR77, OVGP1, C1orf162, ATP5PB, NPFFR2, RAP1A, INKA2-AS1, DDX20, NUDT6, LINC01160, GPR33, LOC644145, PLAU, C10orf55, NFKB1, ANAPC10, AGL, KLF3-AS1, PRSS12, MIR4708, FUT8-AS1, DNAJC9-AS1, LNX1, G3BP2,
SLC7A11, TYSND1, SAR1A, SYNPO2L, MSS51, PTTG2, MACROH2A2, USP54, DUSP29, ZNF503-AS1, LINC01550, AIFM2, G2E3, OTX2-AS1, HIPK1, SMAD1, ABHD18, MFSD8, KLHL5, GSC, PRIMA1, KLB, TET1, FGF2, EMCN,
PPIF, LINC01553, LOC100507053, CORIN, DDX50, ZFYVE26, PPM1K, MIR409, MIR485, MIR154, MIR134, MIR410, MIR668, MIR369, MIR541, MIR412, MIR496, MIR382, MIR323B, MIR656, MIR655, MIR487A, MIR377, HOPX, SMIM14,
SETD3, UGDH-AS1, SETD7, FAM133CP, RHOH, GPHB5, PLAC9, TMEM254, CLCA4, ZWINT, SPRY1, WDR25, CISD1, MIR3924, CLEC14A, SSTR1, DNAJB12, MYPN, DDIT4, GPRIN3, IL21, CETN4P, BBS12, TIGD2, PLAC8,
LOC550113, LINC01091, MIR575, GALNT16, CYP46A1, LEF1, IBSP, LOC100506746, MAD2L1, AGAP5, C4orf36, IL2, SLC8A3, PRKG2, GOLGA6A, SLC10A6, GNPDA2, UGT2A2, CFAP58, DMP1, ACTR3BP5, NUDT9, TBCK, MIR4482, GSTO1,
MIR609, MIR936, COL17A1, SFR1, LINC01094, SLK, LOC100129620, ZSWIM8-AS1, NDST2, ANTXR2, MBL1P, TTC29, HELQ, MRPS18C, HERC3, GPAT3, ABRAXAS1, TLR6, MIR574, FAM114A1, INKA2, STPG2, RUFY3, KLF3, MAGI3,
MIR4801, TLR10, DTD2, EPHA5, ADH1C, BBS7, CCDC196, DLG5, COL25A1, DICER1-AS1, CFAP70, PGM2, PLEKHG3, NPFFR1, ZNF503-AS2, ZNF503, MIR624, LOC100506071, MCUB, COL11A1, UBE2D3, BAZ1A, SYT16, OLFM3, SPMAP2L,
SNAPC1, TMEM253, ATP10D, RELL1, UNC79, MEG9, RUFY2, USP53, RAB33B, DYNC1H1, SLF2, KAZALD1, TWNK, MRPL43, SFXN3, MIR608, PDZD7, LZTS2, SEMA4G, TFAM, TNIP3, STRN3, NDUFB8, HIF1AN, WNT8B,
DUX4L7, PCDH10, MCU, EGLN3, FAM47E-STBD1, GABRA4, RHOBTB1, MIR4503, ANAPC16, PHYHIPL, GABRG1, COPS4, SEC31A, LINC00999, EGF, C14orf132, ANKRD17, THAP9-AS1, THAP9, MICU1, ALPK1, ESR2, PRDM5, PDE5A, MAB21L2,
CXCL13, LINC00641, MEPE, TET2, DIO2, BLTP1, MTRNR2L5, ARHGEF38-IT1, SLC35F4, INA, PARG, PCGF6, UGT2A1, FBXO33, APBB2, DSPP, SPTB, CFAP43, SPARCL1, MIR5586, SGPL1, PCBD1, CAMK2G, TMEM229B, OLFML3,
GARIN2, TLR1, SPMIP5, PNLIP, PNLIPRP1, PNLIPRP2, PNLIPRP3, CCDC172, VAX1, MIR3663, KCND3, UNC5B-AS1, ANXA7, DYDC2, DYDC1, PPA1, PPP3CB, SIPA1L1, SYNE2, COCH, SCFD1, PRF1, NODAL, EIF4EBP2, MTHFD2L,
LINC01551, FOXG1, SLC29A3, VRK1, GABRA2, EMX2, EMX2OS, ZNF219, RNASE7, RNASE8, ARHGEF40, MIR4707, RBM23, OR5AU1, C14orf93, HAUS4, PRMT5, AJUBA, SLC39A2, TPPP2, NDRG2, SEC31B, IGFBP7, AP4S1, HEATR5A,
UBE2D1, OR4K14, HECTD1, ARHGAP5, MGARP, NDUFC1, PPP3CA, SMR3A, DAAM1, OR4K15, SNORA12, CHUK, BLOC1S2, CWF19L1, OLMALINC, SCD, PGRMC2, IPMK, STXBP3, STN1, SLC7A7, SEPTIN7P9, POFUT4, CHCHD1, ZSWIM8,
RNF150, COX7B2, SRP54, HKDC1, SHROOM3, LINC02914, TMPRSS11F, REEP3, KCNIP2-AS1, KCNIP2, HPS6, TACC3, MIR3158-1, MIR3158-2, OGA, FGF8, NPM3, TMEM129, SLBP, FAM53A, POLL, FBXW4, DPCD, ADAD1, CALHM3,
NEURL1, RPL34-DT, SMOC1, SMR3B, OGDHL, C10orf53, RPEL1, PTPN21, NT5C2, TAF5, SFTPA2, NANOS1, PRLHR, MIR1307, ATP5MK, FAM204A, PALS1, LOC441666, MIR3941, PLEKHA1, ARMS2, AP3M1, BANK1, NICOL1, ASPNAT,
VSIR, NDST4, ENO4, HSPA12A, PIP4P1, APEX1, KLHL33, OSGEP, NSMCE4A, RNASE10, PNP, MIR2110, TDRD1, MIR4483, PLEKHS1, DCLRE1A, NHLRC2, CASP7, ATE1, ADRB1, RNASE12, TEX36-AS1, RPGRIP1, TOX4, METTL3,
RAB2B, SNORD8, SUPT16H, SNORD9, OR4K17, PRXL2A, OR11H4, OR4N5, SNORD126, TTC5, RPPH1, CCNB1IP1, OR11H6, TEP1, OR11G2, PDZD8, TSPAN15, RAP1GDS1, PALD1, OR10G3, SALL2, LARP1B, PSMB5, CDH24, PSMB11,
CEBPE, TIAL1, N4BP2, SLC7A8, OR4K13, BAG3, MMP14, MRPL52, DAD1, REM2, METTL17, RNASE1, RNASE6, EDDM3B, EDDM3A, OXA1L, CCDC85C, FOXA1, DMBT1L1, CCNK, INPP5F, MIR4682, MCMBP, MIDEAS, NKX2-3,
SLC25A28, ITPK1, ERLIN1, GAB1, PKD2L1, USP17L30, USP17L21, USP17L28, USP17L22, USP17L20, USP17L5, USP17L29, USP17L26, USP17L27, USP17L24, USP17L25, USP17L19, USP17L17, USP17L15, USP17L13, USP17L12, USP17L11, USP17L10, USP17L18, USP17L9P,
USP17L6P, LIN52, ATP5ME, PGBP, MYL5, SLC49A3, RNF212, TMED11P, CUTC, LOC100130872, CRIPAK, SPON2, LBX1-AS1, LBX1, TLX1NB, TLX1, SPATA7, ACTR1A, FAM47E, R3HCC1L, PSAP, MIR1287, MIR4685, HPS1, ELF2,
CHST3, ASCC1, TTLL5, ZNF33B, SPOCK2, BMS1, TXK, C10orf88, FAM24A, SLC75A1, SH3BP2, CNNM1, GOT1, AS3MT, CYP17A1, MIR548I2, OR6S1, PRKD1, BCL2L2, PPP1R3E, HOMEZ, PABPN1, BCL2L2-PABPN1, MIR208A, MYH7,
MIR208B, SLC22A17, IL25, CMTM5, EFS, MYH6, SEC24C, GLUD1P3, BMS1P4, SYT6, NGDN, STON2, ZC3H14, MAPK8, SNORA79, FAM24B, LOC399815, RNASE2, FAM13C, ADRA2A, LRIG2, EDNRA, RPL13AP6, PRDX3, SNORA19,
MIR4680, BBIP1, PDCD4-AS1, SFTPD, PRMT9, BTBD16, ZRANB1, RAB11FIP2, CYP2C8, LOC650293, HMX1, UBE2K, MIR4296, SMNDC1, MIR943, SHTN1, RNASE9, KCNK18, LINC00499, HABP2, ACSM6, LOC100129917, ATP8A1, PLEKHH1, MIR4307,
FLJ37035, TEX36, MMP21, LOC283038, RNASE11, EDRF1, TRUB1, KAT6B, MIR4294, RPL13AP5, LRRC18, FHIP2A, PGBD3, SLC18A3, DRGX, VWA2, NUTM2A, DRD5, MIR3138, ACIN1, SYNPO2, C10orf71, ZNF141, FLJ36777, GRPEL1,
TADA2B, LOC100129931, CFAP184, PCGF3, MRFAP1L1, BLOC1S4, LOC93622, S100P, LOC100133461, MRFAP1, C10orf120, KIAA0232, ZMIZ1-AS1, ZCCHC24, ARID5B, TBATA, LINC01148, LOC340017, ENTPD7, SEC23IP, NDNF, MIR4454, MIR5100, CPN1, HSD17B7P2,
PAX2, LINC00857, SH3PXD2A-AS1, FLRT2, COX15, DNMBP-AS1, MIR146B, BTRC, ARAP2, BDKRB2, PYROXD2, SUFU, LINC00839, HNRNPC, JAKMIP1, WFS1, IKZF5, PSTK, TDP1, ZNF37BP, SLIT2-IT1, TMEM273, FAM170B, VSTM4, TTC8,
CUZD1, NOP14-AS1, NOP14, FSCB, ZNF876P, SLC16A9, HTRA3, TRMT44, BORCS7-ASMT, BORCS7, GPAM, GSTM4, DPF3, NOLC1, PPRC1, LDB1, ELOVL3, SNCA-AS1, MMRN1, AFF1, GTF2A1, FAM24B-CUZD1, VCL, MIR378D1, TSPAN14,
PITX3, TRAF3, SFXN4, MIR4681, PIPSL, SLC35G1, CNNM2, EIF3A, DENND10, TMEM184C, CACUL1, LCOR, MIR548T, UROS, GFRA1, COL24A1, MIR4484, BCCIP, HIF1A, TACC2, TCTN3, CYP26A1, NELFA, HHEX, SCARNA22,
NRAP, ADD3-AS1, ERCC6, SNORD127, TUNAR, LINC00955, HISLA, WDR1, SLC10A7, C10orf95-AS1, C10orf95, ZNF732, SMC3, NPY2R, DUSP5, ABCA11P, CEP55, PACRGL, ZNF239, ZNF32-AS3, ZNF32-AS2, ZNF32-AS1, ZNF485, ZNF32, ZNF487,
LETM1, RNASE3, SRP72, GABRB1, ANKRD2, C10orf62, UBTD1, JMJD1C-AS1, MAN2B2, MIR3688-1, MIR3688-2, MXD4, HAUS3, MIR4800, BDKRB1, MIR4798, LRP10, PARP2, PABPC4L, CLCC1, NFKB2, PSD, FBXL15, CSGALNACT2, PLCE1-AS1,
CUEDC2
